Set: Endophthalmitis
Species: Homo sapiens
Database: Harmonizome dataset DisGeNET Gene-Disease Associations
Description: A globe disease that is characterized by inflammation of the inside of the eye. (Human Disease Ontology, DOID_4692)
Link: https://www.disgenet.org/browser/0/1/0/C0014236
Set type: disease
Association: gene-disease associations curated from genetic association studies
Measurement: genetic association by data aggregation from genome-wide association and other genetic association studies

Genes (22):
- CARD9 (caspase recruitment domain family member 9)
- CCL18 (C-C motif chemokine ligand 18)
- CUL9 (cullin 9)
- EFS (embryonal Fyn-associated substrate)
- FAS (Fas cell surface death receptor)
- HMGB1 (high mobility group box 1)
- IFNG (interferon gamma)
- IL10 (interleukin 10)
- IL1B (interleukin 1 beta)
- IL6 (interleukin 6)
- INSRR (insulin receptor related receptor)
- MYD88 (MYD88 innate immune signal transduction adaptor)
- NTM (neurotrimin)
- PER2 (period circadian regulator 2)
- PRF1 (perforin 1)
- SLPI (secretory leukocyte peptidase inhibitor)
- TICAM1 (TIR domain containing adaptor molecule 1)
- TLR2 (toll like receptor 2)
- TLR4 (toll like receptor 4)
- TNF (tumor necrosis factor)
- TRIM69 (tripartite motif containing 69)
- VEGFA (vascular endothelial growth factor A)
